Organism: Rattus norvegicus
Source: miEAA, GO Annotations indirect mature

microRNAs (2):
rno-miR-450a-5p, rno-miR-290

microRNA set: positive regulation of receptor-mediated endocytosis (GO:0048260)
